# glottis carcinoma

Organism: Homo sapiens
Source: Harmonizome dataset DISEASES Text-mining Gene-Disease Association Evidence Scores
Set type: disease
Association: gene-disease associations from automated text-mining of biomedical literature
Measurement: association by text-mining

Genes (26):
PDPN OAF ZNF135 PLEKHG5 FRY COX5A SRY SKP2 MMP12 CD6 MTA1 TXNL4B KRT16 TIMP4 HPD RARB CD9 ENO1 TP53 MIB1 CA9 HMGA2 CD27 KRT19 MMP8
NOS2
